ZNF397 (zinc finger protein 397)
Homo sapiens, ChEA3 tissue library, osteoblast

Content: genes co-expressed with the factor in samples of this tissue

Co-expressed genes (300):
ZSCAN30, TCTN1, ZNF677, ZNF470, KLF8, CEP63, ZNF585A, ZNF667, ZNF83, DDR2, ZNF585B, SENP7, ZNF37A, ZNF605, CEP126, NEGR1, GABPB2, ATP6AP1L, ZNF347, IFT74, NEK1, VTI1B, SH3YL1, ZC3H6, SPPL2A,
ARL10, NBPF12, AC005154.7, ARMC10, SMIM14, ALG13, ZNF621, MYCBPAP, GTF2IRD2, RSPH3, SCRN3, LRRC37BP1, RAB21, RAB22A, SREK1, ZFP14, ZNF846, ZNF791, LUC7L2, PCSK6, RNF170, ZNF875, PITPNM3, UBE2Q2P2, AMT,
NQO2, ZNF84, CYP2B7P, IFT38, BMS1P1, RABL2A, FRA10AC1, ZKSCAN1, CECR7, MANSC1, RP11-726G1.1, ZNF320, LRRC27, GOLGA6L5P, CCPG1, PDZD7, KCNB1, ZNF382, ZNF7, NLRC3, DYNC2LI1, EMC2, CCDC180, ZNF37BP, C2orf92,
DYNC2I1, NFX1, ZNF844, ZNF546, CLIP1, PDCD4, RP11-49C9.2, FAM169BP, SLC17A7, ZFP90, LRCH3, IFT80, ZNF181, SLC9B1, TRMT10B, TUBE1, ZNF396, RCOR3, PLCE1, GOLGA8N, GTF2IRD2B, ARRDC4, C18orf32, FOXC1, SLC24A1,
CAMK1D, ZFP82, SLC35A3, ETFBKMT, ZNF333, GOLGA8R, GOLGA6L9, FAM20B, ZBTB8A, SERINC1, PRMT2, ZNF567, ZNF345, SSBP2, ZNF302, CAPS, ZNF471, ZNF135, MAPT, BMI1, VAMP4, ZNF577, PEAK1, USP25, TLCD2,
UBN2, SLTM, UBE2D4, FYRD1, DNAH10, LYRM7, SPEF2, RBM43, TPR, ZNF655, CSAD, ULK2, ADAMTSL3, ZNF766, KCNT1, FAM90A2P, CARF, BRWD3, SEPTIN14, CA5B, TSPYL2, ZNF611, SCAND2P, ITGBL1, ARMCX3,
MTX3, ZNF559, PHC3, FAM106A, DBT, CATSPER2, RBM25, KLF4, RSKR, BCLAF3, MPHOSPH8, LRP11, TNS4, MMAA, PARP6, FEZ1, GGPS1, RNPC3, STX7, GOLGB1, ZNF674, LRRC34, RNF146, SENP6, DENND6B,
SLC47A2, MARF1, USP6, SLC35A1, NAALADL2, CSPG4P12, HYDIN2, PCARE, SOS1, LIPC, SESTD1, SESN3, IQCN, IDS, AMD1P4, BICRAL, FAM120C, ZNF528, LRRC37A3, ZKSCAN3, ZNF431, DMTF1, POLI, SH3BP5, KLF3,
NFE2L2, PLEKHA1, MEGF9, FAM227A, ALAD, ZNF197, MDM4, DRC3, ZNF529, ARHGEF35, CHPT1, STK3, EPX, PURA, FBXW2, CCDC162P, KTN1, ZNF404, TAF1, SIAH1, GOSR1, ZNF44, ZNF527, ZBTB47, UPF3A,
PARD3B, GATAD1, PABPC4, ZNF665, AL136097.1, JAKMIP3, CCDC191, FBXW12, TMEM209, KCNJ9, KRIT1, ATXN3, INSIG2, WWTR1, AGO3, BMPR1A, ZFYVE21, CYP4V2, ZNF568, TERF1, PPP1R3C, ZNF583, IQSEC1, UBAP1L, TTLL3,
KATNAL2, KMT2E, GOLGA6L4, FAM8A1, FBXO11, TRIM52, RSRC2, RP11-44F14.1, HEMK2, PCDHGA6, ZC3H13, ZNF10, NPIPB4, CEP290, ZNF225, LGALS8, USP48, PARP11, MDFIC, TAPT1, BAG2, CBFA2T2, TUT4, XPOT, ZNF706,
RBM39, SEC62, ZC3H12B, ARHGEF10, CCDC91, MACROD2, ZNF224, TTC21A, ARRDC2, PPP4R3B, ANK2, TRIM66, CH507-9B2.9, ABI2, YTHDC1, DNAJC21, SYNJ2BP, ARHGAP5, PTPN21, FBN1, TAS2R4, ARID4A, EFCAB6, NOX5, DNM1P46
